Gene list: 17213801-RADinsensitive
Species: Homo sapiens
Database: Harmonizome dataset GeneSigDB Published Gene Signatures
Study: PMID:17213801
Link: http://genesigdb.org/genesigdb/signaturedetail.jsp?signatureId=17213801-RADinsensitive
Set type: PubMedID
Association: gene-PubMedID associations by PubMedID of publication reporting gene signature
Measurement: association by data aggregation

Genes (34):
- BRMS1 (BRMS1 transcriptional repressor and anoikis regulator)
- MVK (mevalonate kinase)
- PRKCD (protein kinase C delta)
- POR (cytochrome p450 oxidoreductase)
- TJP3 (tight junction protein 3)
- ARHGEF16 (Rho guanine nucleotide exchange factor 16)
- BSG (basigin (Ok blood group))
- MMP15 (matrix metallopeptidase 15)
- PMPCA (peptidase, mitochondrial processing subunit alpha)
- UBE2M (ubiquitin conjugating enzyme E2 M)
- NECTIN2 (nectin cell adhesion molecule 2)
- CDC34 (cell division cycle 34, ubiquitin conjugating enzyme)
- CYB561 (cytochrome b561)
- DUSP10 (dual specificity phosphatase 10)
- DDR1 (discoidin domain receptor tyrosine kinase 1)
- CLDN3 (claudin 3)
- TOLLIP (toll interacting protein)
- NEU1 (neuraminidase 1)
- AKT1 (AKT serine/threonine kinase 1)
- RNF126 (ring finger protein 126)
- ADIPOR1 (adiponectin receptor 1)
- CLSTN1 (calsyntenin 1)
- GPX4 (glutathione peroxidase 4)
- NEDD8 (NEDD8 ubiquitin like modifier)
- CORO1B (coronin 1B)
- HNRNPAB (heterogeneous nuclear ribonucleoprotein A/B)
- BIK (BCL2 interacting killer)
- SYNJ2BP (synaptojanin 2 binding protein)
- CDK16 (cyclin dependent kinase 16)
- LASP1 (LIM and SH3 protein 1)
- SPINT1 (serine peptidase inhibitor, Kunitz type 1)
- SLC37A1 (solute carrier family 37 member 1)
- KCTD5 (potassium channel tetramerization domain containing 5)
- TMED10 (transmembrane p24 trafficking protein 10)
